hematopoietic stem cell differentiation
Danio rerio, Gene Ontology annotations

The process in which a relatively unspecialized cell acquires specialized features of a hematopoietic stem cell. A stem cell is a cell that retains the ability to divide and proliferate throughout life to provide progenitor cells that can differentiate into specialized cells.

Identifier: GO:0060218
Synonyms: haematopoietic stem cell differentiation; haemopoietic stem cell differentiation; hemopoietic stem cell differentiation
Parent terms: is a hematopoietic progenitor cell differentiation; is a stem cell differentiation
Aspect: biological process
Evidence codes: IEA electronic annotation; IGI genetic interaction; IMP mutant phenotype; ISS sequence or structural similarity

Genes annotated directly (34):
- pdgfrb (platelet-derived growth factor receptor, beta polypeptide): acts upstream of or within, IGI with hif1ab PMID:27751871; IGI with vhl PMID:27751871; IGI with il6 PMID:27751871; IMP PMID:27751871
- tgfb1b (transforming growth factor, beta 1b): acts upstream of or within, IGI with tgfb1a PMID:27499523; IGI with tgfb1a, tgfb3 PMID:27499523
- pdcd2 (programmed cell death 2): acts upstream of or within, IMP PMID:22800338
- rspo1 (R-spondin 1): acts upstream of or within, IMP PMID:28087636
- tgfbr2b (transforming growth factor beta receptor 2b): acts upstream of or within, IGI with jag1a PMID:27499523; IMP PMID:27499523
- cxcl8a (C-X-C motif chemokine ligand 8a): acts upstream of or within, IMP PMID:25870200
- hdac1 (histone deacetylase 1): acts upstream of or within, IMP PMID:19332767
- dld (deltaD): acts upstream of or within, IGI with ZFIN:ZDB-GENO-101105-1, ZFIN:ZDB-MRPHLNO-081030-1 PMID:21654806; IMP PMID:21654806
- tgfb3 (transforming growth factor, beta 3): acts upstream of or within, IGI with tgfb1a, tgfb1b PMID:27499523
- gata2b (GATA binding protein 2b): acts upstream of or within, IMP PMID:25758220
- hal (histidine ammonia-lyase): acts upstream of or within, IMP PMID:27797851
- wnt16 (wingless-type MMTV integration site family, member 16): acts upstream of or within, IMP PMID:21654806; IMP PMID:35388409
- myca (MYC proto-oncogene, bHLH transcription factor a): acts upstream of or within, IGI with wnt9a PMID:27806298
- notch1b (notch receptor 1b): acts upstream of or within, IMP PMID:29339404 | involved in, IGI with epas1a PMID:29339404; IGI with hif1ab PMID:29339404; IGI with epas1b PMID:29339404; IGI with hif1aa PMID:29339404; 2 more
- ak2 (adenylate kinase 2): acts upstream of or within, IMP PMID:26150473
- jag1a (jagged canonical Notch ligand 1a): acts upstream of or within, IGI with tgfbr2b PMID:27499523; IMP PMID:27499523 | involved in, IEA
- batf (basic leucine zipper ATF-like transcription factor): involved in, ISS
- dlc (deltaC): acts upstream of or within, IGI with ZFIN:ZDB-GENO-101105-1, ZFIN:ZDB-MRPHLNO-081030-1 PMID:21654806; IMP PMID:21654806
- fev (FEV transcription factor, ETS family member): acts upstream of or within, IMP PMID:23591790
- bif1.2 (BMP-inhibitory-factor 1.2): acts upstream of or within, IMP PMID:30837221
- mib1 (MIB E3 ubiquitin protein ligase 1): acts upstream of or within, IMP PMID:19332767
- notch1a (notch receptor 1a): acts upstream of or within, IMP PMID:29339404 | involved in, IMP PMID:25416946; IGI with epas1a PMID:29339404; IGI with hif1ab PMID:29339404; IGI with epas1b PMID:29339404; 3 more
- gpr171 (G protein-coupled receptor 171): acts upstream of or within, IMP PMID:41576080
- meox1 (mesenchyme homeobox 1): involved in, IMP PMID:25119043
- lrsam1 (leucine rich repeat and sterile alpha motif containing 1): acts upstream of or within, IMP PMID:27797851
- ufl1 (UFM1-specific ligase 1): involved in, ISS
- bif1.1 (BMP-inhibitory-factor 1.1): acts upstream of or within, IMP PMID:30837221
- adtrp1 (androgen dependent TFPI regulating protein 1): acts upstream of or within, IMP PMID:28877957
- sf3b1 (splicing factor 3b, subunit 1): acts upstream of or within, IMP PMID:27260753
- epas1a (endothelial PAS domain protein 1a): acts upstream of or within, IGI with epas1b PMID:29339404; IMP PMID:29339404
- nos1 (nitric oxide synthase 1 (neuronal)): acts upstream of or within, IMP PMID:19450519
- npas4l (neuronal PAS domain protein 4 like): acts upstream of or within, IMP PMID:7588049
- ap2a1 (adaptor related protein complex 2 subunit alpha 1): acts upstream of or within, IMP PMID:27797851
- csf3a (colony stimulating factor 3 (granulocyte) a): acts upstream of or within, IMP PMID:24128862

Genes annotated directly: involved in, IEA (4):
- eys (EGF-like photoreceptor maintenance factor)
- jag2a (jagged canonical Notch ligand 2a)
- notch2 (notch receptor 2)
- vcana (versican a)
